Organism: Homo sapiens
Source: Gene Ontology annotations
Aspect: molecular function
Evidence codes: IBA biological aspect of ancestor; IDA direct assay; IEA electronic annotation; IMP mutant phenotype

Genes annotated directly (3):
- EPO: enables, IMP PMID:28283061; IEA; IBA
- RHEX (regulator of hemoglobinization and erythroid cell expansion): enables, IDA PMID:25092874
- RNF41 (ring finger protein 41): enables, IEA

GO term: erythropoietin receptor binding
Binding to an erythropoietin receptor.
Identifier: GO:0005128
Parent terms: is a cytokine receptor binding
